tuberculosis
Caenorhabditis elegans, Alliance of Genome Resources disease annotations

A primary bacterial infectious disease that is located in lungs, located in lymph nodes, located in pericardium, located in brain, located in pleura or located in gastrointestinal tract, has material basis in Mycobacterium tuberculosis, which is transmitted by droplets released into the air when an infected person coughs or sneezes.

Identifier: DOID:399
Synonyms: Bcg infection, tuberculoid, antibiotic-responsive; Koch's disease; Koch disease; Kochs Disease; mycobacterium tuberculosis; tuberculoses
Parent terms: is a primary bacterial infectious disease; is a Mycobacterium Infections; is a Disease Susceptibility
Child terms with annotated genes: extrapulmonary tuberculosis (2); pulmonary tuberculosis (42)
Evidence codes: IEA electronic annotation

Associated genes (57):
- C05C9.1 (BPI2 domain-containing protein): marker via orthology, IEA based on BPI (Hsa), LBP (Hsa)
- C06E8.5 (Lipid-binding serum glycoprotein C-terminal domain-containing protein): marker via orthology, IEA based on LBP (Hsa)
- C06G1.1 (Lipid-binding serum glycoprotein C-terminal domain-containing protein): marker via orthology, IEA based on BPI (Hsa)
- C55C3.1 (BPI2 domain-containing protein): marker via orthology, IEA based on LBP (Hsa)
- cht-1 (putative endochitinase): implicated via orthology, IEA based on CHIT1 (Hsa)
- clec-224 (C-type lectin domain-containing protein): marker via orthology, IEA based on KLRK1 (Hsa)
- cyp-23A1 (CYtochrome P450 family): implicated via orthology, IEA based on CYP2B6 (Hsa), CYP2C19 (Hsa)
- cyp-33A1 (CYtochrome P450 family): implicated via orthology, IEA based on CYP2B6 (Hsa), CYP2C19 (Hsa)
- cyp-33B1 (CYtochrome P450 family): implicated via orthology, IEA based on CYP2B6 (Hsa), CYP2C19 (Hsa)
- cyp-33C1 (CYtochrome P450 family): implicated via orthology, IEA based on CYP2B6 (Hsa), CYP2C19 (Hsa)
- cyp-33C11 (CYtochrome P450 family): implicated via orthology, IEA based on CYP2B6 (Hsa), CYP2C19 (Hsa)
- cyp-33C12 (CYtochrome P450 family): implicated via orthology, IEA based on CYP2B6 (Hsa), CYP2C19 (Hsa)
- cyp-33C2 (CYtochrome P450 family): implicated via orthology, IEA based on CYP2B6 (Hsa), CYP2C19 (Hsa)
- cyp-33C3 (CYtochrome P450 family): implicated via orthology, IEA based on CYP2B6 (Hsa), CYP2C19 (Hsa)
- cyp-33C4 (CYtochrome P450 family): implicated via orthology, IEA based on CYP2B6 (Hsa), CYP2C19 (Hsa)
- cyp-33C5 (CYtochrome P450 family): implicated via orthology, IEA based on CYP2B6 (Hsa), CYP2C19 (Hsa)
- cyp-33C6 (CYtochrome P450 family): implicated via orthology, IEA based on CYP2B6 (Hsa), CYP2C19 (Hsa)
- cyp-33C7 (CYtochrome P450 family): implicated via orthology, IEA based on CYP2B6 (Hsa), CYP2C19 (Hsa)
- cyp-33C8 (CYtochrome P450 family): implicated via orthology, IEA based on CYP2B6 (Hsa), CYP2C19 (Hsa)
- cyp-33C9 (CYtochrome P450 family): implicated via orthology, IEA based on CYP2B6 (Hsa), CYP2C19 (Hsa)
- cyp-33D1 (CYtochrome P450 family): implicated via orthology, IEA based on CYP2B6 (Hsa), CYP2C19 (Hsa)
- cyp-33D3 (CYtochrome P450 family): implicated via orthology, IEA based on CYP2B6 (Hsa), CYP2C19 (Hsa)
- cyp-33E1 (CYtochrome P450 family): implicated via orthology, IEA based on CYP2B6 (Hsa), CYP2C19 (Hsa)
- cyp-33E2 (CYtochrome P450 family): implicated via orthology, IEA based on CYP2B6 (Hsa), CYP2C19 (Hsa)
- cyp-34A1 (CYtochrome P450 family): implicated via orthology, IEA based on CYP2B6 (Hsa), CYP2C19 (Hsa)
- cyp-34A10 (CYtochrome P450 family): implicated via orthology, IEA based on CYP2B6 (Hsa), CYP2C19 (Hsa)
- cyp-34A2 (CYtochrome P450 family): implicated via orthology, IEA based on CYP2B6 (Hsa), CYP2C19 (Hsa)
- cyp-34A5 (CYtochrome P450 family): implicated via orthology, IEA based on CYP2B6 (Hsa), CYP2C19 (Hsa)
- cyp-34A6 (CYtochrome P450 family): implicated via orthology, IEA based on CYP2B6 (Hsa), CYP2C19 (Hsa)
- cyp-34A7 (CYtochrome P450 family): implicated via orthology, IEA based on CYP2B6 (Hsa), CYP2C19 (Hsa)
- cyp-34A8 (CYtochrome P450 family): implicated via orthology, IEA based on CYP2B6 (Hsa), CYP2C19 (Hsa)
- cyp-34A9 (CYtochrome P450 family): implicated via orthology, IEA based on CYP2B6 (Hsa), CYP2C19 (Hsa)
- cyp-35A1 (CYtochrome P450 family): implicated via orthology, IEA based on CYP2B6 (Hsa), CYP2C19 (Hsa)
- cyp-35A2 (CYtochrome P450 family): implicated via orthology, IEA based on CYP2B6 (Hsa), CYP2C19 (Hsa)
- cyp-35A3 (CYtochrome P450 family): implicated via orthology, IEA based on CYP2B6 (Hsa), CYP2C19 (Hsa)
- cyp-35A4 (CYtochrome P450 family): implicated via orthology, IEA based on CYP2B6 (Hsa), CYP2C19 (Hsa)
- cyp-35A5 (CYtochrome P450 family): implicated via orthology, IEA based on CYP2B6 (Hsa), CYP2C19 (Hsa)
- cyp-35B1 (CYtochrome P450 family): implicated via orthology, IEA based on CYP2B6 (Hsa), CYP2C19 (Hsa)
- cyp-35B2 (CYtochrome P450 family): implicated via orthology, IEA based on CYP2B6 (Hsa), CYP2C19 (Hsa)
- cyp-35B3 (CYtochrome P450 family): implicated via orthology, IEA based on CYP2B6 (Hsa), CYP2C19 (Hsa)
- cyp-35C1 (CYtochrome P450 family): implicated via orthology, IEA based on CYP2B6 (Hsa), CYP2C19 (Hsa)
- cyp-35D1 (putative cytochrome P450 cyp-35D1): implicated via orthology, IEA based on CYP2B6 (Hsa), CYP2C19 (Hsa)
- cyp-36A1 (putative cytochrome P450 CYP36A1): implicated via orthology, IEA based on CYP2B6 (Hsa), CYP2C19 (Hsa)
- dach-1 (CYtochrome P450 family): implicated via orthology, IEA based on CYP2B6 (Hsa), CYP2C19 (Hsa)
- daf-12 (Nuclear hormone receptor HR3;Nuclear hormone receptor family member daf-12): implicated via orthology, IEA based on VDR (Hsa)
- F01G10.10 (BPI2 domain-containing protein): marker via orthology, IEA based on LBP (Hsa)
- nhr-23 (Nuclear hormone receptor family member nhr-23): marker via orthology, IEA based on RORA (Hsa), RORC (Hsa)
- nhr-48 (Nuclear hormone receptor family member nhr-48;Nuclear receptor domain-containing protein): implicated via orthology, IEA based on VDR (Hsa)
- pik-1 (Pelle-like serine/threonine-protein kinase pik-1): marker via orthology, IEA based on IRAK3 (Hsa)
- skn-1 (BZIP domain-containing protein;Protein skinhead-1): implicated via orthology, IEA based on NFE2L2 (Hsa)
- sknr-1 (BZIP domain-containing protein): implicated via orthology, IEA based on NFE2L2 (Hsa)
- smf-1 (NRAMP-like transporter smf-1): implicated via orthology, IEA based on SLC11A1 (Hsa)
- smf-2 (NRAMP-like transporter smf-2): implicated via orthology, IEA based on SLC11A1 (Hsa)
- smf-3 (NRAMP-like transporter smf-3): implicated via orthology, IEA based on SLC11A1 (Hsa)
- sta-1 (Signal transducer and activator of transcription 1): implicated via orthology, IEA based on STAT1 (Hsa)
- T19C3.5 (LBP/BPI/CETP family protein): marker via orthology, IEA based on BPI (Hsa), LBP (Hsa)
- ZC513.2 (Lipid-binding serum glycoprotein C-terminal domain-containing protein): marker via orthology, IEA based on BPI (Hsa)

Further genes annotated to more specific terms (36):
- pgp-1 (Multidrug resistance protein pgp-1)
- scav-2 (SCAVenger receptor (CD36 family) related)
- pgp-4 (P-GlycoProtein related)
- scav-4 (SCAVenger receptor (CD36 family) related)
- scav-5 (SCAVenger receptor (CD36 family) related)
- jun-1 (BZIP domain-containing protein;Transcription factor jun-1)
- C04F12.8 (Protein-tyrosine-phosphatase)
- scav-3 (Sensory neuron membrane protein 2)
- F26A3.4 (Protein-tyrosine-phosphatase)
- let-23 (Receptor tyrosine-protein kinase let-23;receptor protein-tyrosine kinase)
- col-48 (Nematode cuticle collagen N-terminal domain-containing protein)
- T04A8.7 (1,4-alpha-glucan branching enzyme)
- pgp-9 (P-GlycoProtein related)
- haf-8 (HAlF transporter (PGP related))
- akt-1 (Serine/threonine-protein kinase akt-1)
- adah-1 (adenosine deaminase)
- pgp-6 (P-GlycoProtein related)
- gst-10 (Glutathione S-transferase P 10;glutathione transferase)
- ptpn-22 (Protein-tyrosine-phosphatase)
- pgp-3 (Multidrug resistance protein pgp-3)
- pgp-7 (P-GlycoProtein related)
- pgp-5 (P-GlycoProtein related)
- cyp-44A1 (putative cytochrome P450 CYP44)
- pgp-12 (P-GlycoProtein related)
- haf-7 (HAlF transporter (PGP related))
- K03B8.6 (uncharacterized protein)
- akt-2 (Serine/threonine-protein kinase akt-2)
- dpy-10 (Cuticle collagen dpy-10)
- pgp-14 (P-glycoprotein 14)
- mif-1 (L-dopachrome isomerase)
- pgp-8 (P-GlycoProtein related)
- gst-23 (Glutathione S-transferase)
- pgp-2 (ABC-type xenobiotic transporter)
- scav-1 (SCAVenger receptor (CD36 family) related)
- F25D1.3 (Interleukin-17)
- scav-6 (SCAVenger receptor (CD36 family) related)
